Organism: Homo sapiens
Source: Harmonizome dataset MotifMap Predicted Transcription Factor Targets (part 1 of 4)
Set type: transcription factor
Association: target gene-transcription factor associations predicted using known transcription factor binding site motifs
Measurement: association by computational motif search

Genes (10911):
SLC24A4, ASAP1-IT1, MALT1, GRB7, H2AX, SMG7, DLC1, MIR330, GSG1L, SIRT7, GREB1, MIR3911, ACSM2B, MFF, NLE1, SLC22A6, AIMP1, GSS, SIRT4, ITGB4, PDGFD, SNRPB2, RHOG, POMT1, NUDT15,
HELT, REST, HJV, SHARPIN, ILF3, COLEC12, EMC9, KLK15, LRRC15, LCN12, SNORA70C, MYLK2, MIR3909, MOXD1, MIR3127, AGPAT4-IT1, SLC7A1, HSPA4L, GSTM1, PEX26, MOGAT1, SLC35G2, MKNK1, KRTAP1-3, KRT6B,
PIP, ABHD17C, SLC3A1, ACR, PLCB1, MUC3B, SLA2, KPNA2, FNIP1, MGAT4B, CAMK2B, SNORD38B, ATXN7L1, LOC100507373, HABP4, RHOT2, PTK7, MEIS2, PGC, MIR5698, PIH1D1, GUCY2D, MIR4284, MAGI2-AS2, SLC45A4,
CELF5, SCEL, SLC23A1, LMOD3, MIR7-1, KCNQ5, ICAM3, CFAP74, KCNA7, SLC35B3, POLR2C, ARIH1, PPP1R16A, MXD3, RELT, EXO1, ELAVL4, C2CD2L, GPC6-AS2, IRX3, MIR548A1, OR51M1, PTPRU, PFDN1, IL9,
SNIP1, MIR501, CCR10, SACK1F, EFCAB14-AS1, DUSP6, GGA3, SLC25A47, CD53, CYP4X1, GAK, EPC2, RPS26P11, CAMTA2, MAGED1, LOC340357, GHITM, FEZ2, CNOT7, HSPB3, SLC4A2, PDZK1IP1, MBOAT7, MYEF2, CHD3,
PTPRM, AGXT, CCND3, CNOT6, ODC1, AKAP5, HEATR1, SAP18, SLC25A53, LOC649133, PTMA, PCM1, KLHL33, CAV3, HEG1, CLDN10-AS1, PTPRG-AS1, MIR4777, DNAJC21, DPP9, OR10A5, BMP5, PUM1, CTSG, PZP,
MIR5696, TEX55, DSCAML1, INTS8, SLC41A3, GPR39, LTK, OR6K6, PCBP3, IKBKG, PIK3CB, IL6R, H2BC5, ARHGAP18, LRRTM1, ICAM2, GATA3-AS1, LINC00907, KLHL14, MIR3605, DMP1, CCDC9, LOXL1, SNORA38B, MRGPRD,
MCOLN2, CALML6, GEMIN5, PTOV1, FGF4, HECTD3, MIR488, DUSP22, DNAH9, HSD3B7, LOC338963, SETDB2, LOC645949, MIR4285, AAAS, RBM12, NFIB, DHRS4L2, DICER1, IRAG2, PEA15, HADHA, PUS7, COL18A1, LOC100506321,
AK7, NFE2L1, GARNL3, ABCB8, SLC25A37, AGA, FAM86C2P, CD200R1L, PSEN2, SCAMP3, COL4A2, CDS2, ARHGEF3-AS1, RNASEH1, CYRIA, ARPC1B, CAPN7, ERC2-IT1, APOOL, RUNX1, SNORA25, EXOC7, MIR3128, CRB2, HRG,
GPR146, SMIM18, C1QTNF7, RSPH4A, PCP4, FAM13A, NOTO, RENBP, RUNDC1, MC3R, NKD1, A3GALT2, SCARF2, ORAI1, AVPR2, GATA4, NHLRC2, MIR4656, SNORD15B, PRKACB, ABCA7, ANKRD2, GALNT16, ADAM17, MIR548AX,
NPPA-AS1, GAS6, MIR130B, DCTN2, DSCAM-IT1, RGS21, DYRK1B, MAL2, MIR2681, BNIP3L, SNORA35, LOC100132078, MIR128-1, ALDH3A1, ACP7, GPHRA, KPTN, BLMH, PPRC1, IL5, MIR4729, GAPVD1, MIR4529, IFNGR2, MOCS3,
FLJ40288, KANK2, AP5M1, SEMA4B, ANKLE2, ATP5F1D, EIF2B2, IL17A, CMSS1, POM121L12, MIR4740, PLD3, CDK9, POLR2J4, EIF5B, CDK3, B3GNT8, PPIB, HILPDA, SEPTIN6, GJB1, ANKAR, C2orf69, KLF16, LNP1,
DENND10P1, ASXL1, OSBP2, LOXHD1, GRASLND, GOT1, INCA1, MIR4779, C5, CBFB, RNA5SP244, AKAP8L, GALNT12, LOC728989, KALRN, PDSS1, ADCY10, KRT79, EFCAB7, PZP2P, SLC4A1AP, NR6A1, LOC284632, PRPF6, IREB2,
LOC100129083, IQCJ, POGZ, SETD3, ATP10A, SLC22A11, COPZ2, PRTFDC1, AURKB, MYCN, LYRM7, DIP2B, DDHD2, SMIM9, CLEC19A, BPIFC, GABBR1, GZMH, FHOD3, FRMD3, RER1, CCDC134, SLC2A1, RNF7, CALCB,
MIR4654, SELPLG, KCNH2, SLC1A4, FRG1, KNDC1, PRKAG1, CTXN1, ELK4, CABLES2, CHD9, CORO7-PAM16, AMBRA1, FCRL3, CDC14B, MRPS6, ILF2, IQCJ-SCHIP1, FUT3, METTL25, HMOX1, BPESC1, METTL1, DCTN3, RNF40,
PPT2-EGFL8, C20orf204, HIVEP1, ASTL, PFDN6, RPS19, NOL3, LOC286190, CYP27A1, ACO1, OTOG, LOC100652768, NSMCE1, DEPTOR, KRTAP12-1, MEF2C, CRCT1, DGKD, SAMD12-AS1, KU-MEL-3, MAPRE3, DDX39A, PLSCR5, MIR4467, EPG5,
PTGR2, INHBB, GJA4, AGPAT3, CCDC146, EYS, PDE8B, PDS5B, LINC00486, NOP10, B4GALT3, VSIR, RAF1, ACSF3, STYXL2, GNB5, NRADDP, MIR1228, KDM1A, LOC100128239, KIDINS220, SLC35E1, DLG3, HM13-AS1, PXN,
ARL5B, APEX1, CCDC85C, LHFPL2, CDK5R1, PIK3R5, CD1E, INPP5F, PYCR3, MIR30C1, BTN2A2, GUCY2C, CRYBG3, ACP4, LINC00837, SLC25A39, SNAI3, SNORD113-1, CAT, CA6, FLNC, LRRN2, PAQR5, CCDC32, HBA1,
MEPCE, GCC2, SMOC2, SFRP1, MEST, RRAD, KDM4B, ENOSF1, BHMT, DNAJC17, OPRD1, CELA2B, BABAM2, CABP1, CDK5RAP2, MAP3K11, ABI3, ITGA5, MAPK3, ANKRD6, HNRNPH3, MEG3, BCL6, MFAP5, GPR158,
DCAF17, NDUFA10, MFAP3L, PAPSS1, NAXE, CHRNA1, ABCA8, DPYSL3, FTSJ3, RUSC2, KRTAP19-5, NPFFR2, HMX2, PTPN5, LIMS2, ACE, KIAA1671, CSTL1, NAPA, RBP2, LOC440934, ENPP1, ARL3, CBLL1, SLC22A17,
POLL, REM2, MIR4714, POPDC2, LIG1, EEF1AKMT3, EDA2R, RSF1, EFR3A, BCR, HLA-B, ANKRD52, AADACL3, GPANK1, FGD3, MAGEB17, LRRC45, AK1, KLK8, NDUFS2, KTN1, COX11, RNF138, FLAD1, AMIGO3,
CRHR1, LOC286370, DMKN, MIR548AU, MLIP, LRRN1, ALG10, SLC25A18, MIR17HG, SLC15A2, RNU6-19P, DNAAF3, MPC1L, OR8A1, CCT7, KLHL38, COL4A4, MGC12916, CCDC158, RFT1, HEATR4, GALNT9, MYT1, MST1, SNTB1,
SELENBP1, PNCK, LCE3A, NDUFAF7, JPT2, ARMCX6, IARS1, LARGE2, CCL27, OGFOD2, RDH16, SELENOK, CYP19A1, GBE1, SNORD10, C5orf34, CACUL1, GDF10, MIR3165, GDF15, NFATC3, MIR4655, MIR646HG, SLC39A10, GABPA,
IGFBP6, EZH1, OPHN1, DUSP29, RRAS, BARD1, IRF7, POLR1G, LOC100130673, SARM1, PDRG1, KMT2E, FAAP20, PHF14, PHEX, ADCK1, PHF20, PARL, B3GALT5, DPP10, GRIN2C, RNF13, BIN3, PTK2B, DOCK4,
KBTBD4, FASTKD3, MIR4330, PDE9A, ALDH3B2, MIR4252, PRSS22, SNHG32, KLHL4, PLB1, MSX2, MYO15A, ARL14EP, ADRB2, OGDH, OR2V1, MIR1305, MRGBP, CIRBP-AS1, EML5, GPR31, SLC30A7, FGFRL1, LOC643355, HSPE1-MOB4,
SLC34A1, FAM219B, SLC25A15, HSF4, FOLR2, AP3S2, ERO1B, PRR19, DAD1, OR2W5, EVPL, SHROOM3, MIR889, P2RX5, MYL11, EFCAB9, NT5DC1, ROCK2, LDHAL6B, JRKL-AS1, KRTAP4-5, C10orf55, PPP1R14B, MPRIP, BAIAP2-DT,
FKBP15, DESI2, NLRC3, CDC20, RABL3, EXD2, HTR7P1, CLDND2, ATIC, MIR1250, NDUFA6, POC1A, DDX4, GALR1, SMLR1, DENND2C, KIRREL3-AS3, SH2D4A, PTBP1, NEUROD2, PAH, SLC35D3, BAZ2A, CD72, LRRN3,
ADAMTS8, RAC3, SALL1, PRICKLE1, EVC, MIR4471, NRF1, ONECUT2, RABGAP1, HCG23, RAD9A, SEPTIN3, BOLL, ADTRP, ANXA5, GPHA2, PLEKHO2, ITSN1, POU5F1B, CREB5, GRID1-AS1, FNDC3A, NCCRP1, ACAD8, CLEC18B,
PEAK1, MIR4711, GLS, PLEKHA1, IFNL3, DGAT2L6, LINC02908, ITGB7, GJA5, CEACAM1, IFT122, MIR4483, PBX4, SCARNA6, MTMR14, LIMCH1, IL7, PLAGL2, MAD2L2, C4orf33, EGFLAM-AS4, PIAS2, LINC00887, HLCS, FAM174B,
SLC36A1, ARMCX1, LINC-ROR, FANCG, LBX2, LINC00251, FOXR1, MAD1L1, CC2D2A, MIR5193, COX6A2, RUFY1, LINC00940, IGFBPL1, QRICH1, RTL10, CD1D, FUBP3, POLR2L, DET1, LINC00515, CBX6, CFAP119, INTS6L, GRIN3A,
PIGV, LLGL1, PPARGC1A, MIR4268, GDPD1, MIR200B, MYOM2, LOC100506082, CYP2B6, MSLN, NR3C2, MMD, SEPTIN1, NECTIN3, HACL2, GORASP2, IFNLR1, SNORD63, LRP1B, MAS1, C6orf136, HOXB2, DHRS3, ETV7, DBNL,
PTBP2, GULP1, RASSF4, MAP2K1, ADCY4, MAPK10, CCDC97, CLCN4, LOC283856, AKAP19, ADAM12, KNOP1, ADRA1B, LOC149950, GLRX, NEUROD4, CTSH, BBS4, GRB14, DGKZ, MIR4725, MIR4323, GNL3L, FARP2, CLRN3,
ASCC2, MIR3175, ADO, CACNA1E, FICD, SNORD23, NNT, AP2A1, STPG4, SIX1, PPFIA3, DDOST, RDM1, KCNK17, COL10A1, PIGY, RASAL1, HPYR1, ARMCX4, CRYZ, RUNX2, HR, IRX1, CLCN2, PLEKHO1,
MIR301B, CIBAR1, PEX16, FHL1, CCDC27, MAGEA10, CASP5, PGPEP1L, SERPINH1, IRGC, MIR1276, MDC1, OPTC, KCNMB3, RGPD4, MAPKAPK5, NEK11, MRPL10, IHO1, OR6B1, OR10G7, ZSWIM9, HAS3, SLC9A7, LOC157273,
DCDC1, MOBP, H4C4, GLOD4, CARMIL3, MIR4770, MIR628, MIR141, IL17D, LINC01590, CCL21, RAD51D, LOC283692, NUDT14, ATP1B4, RUFY3, CXCL12, PROSER2-AS1, LYLDT1, CCDC175, GATA3, FEZ1, KRT7, LMTK2, ERI2,
MADD, CFAP107, SNORA26, LYZL4, PRSS56, OR4P4, KIF9-AS1, KRTAP17-1, CALM3, MIR5100, LXN, MIR648, CCNG2, CACNA2D3, HFE, RPS16P5, DERL1, HSF1, PIGS, AKR1B1, PLEKHA4, COL4A3, MIR3910-2, RGS7BP, ETV4,
PRKCD, GPR135, ANKRD40CL, SNORD35B, MIR483, IQSEC3, PRKAB2, DCAF13, MYO9B, KCTD1, MAPKAP1, PLA2G5, ABRACL, SNED1, AGPAT5, OPCML, NTSR2, C10orf90, LOC401296, FSIP2, RPL38, H2AC2P, DBNDD2, PRRC2C, KCNK6,
RNF113B, LOC100505622, PKN2, RAI14, ARFGAP2, RGS12, NSFP1, CXCL2, RSPO4, CAPN2, MIR1908, H2BC17, LEO1, RSRC1, ANKRD44, DMRT2, CTNNBL1, MAPK7, ABCC4, ANKS3, LRRC63, ABCB5, IGSF21, CD2AP, AKR1A1,
ITGAE, CAST, GK, FAM234A, NMNAT3, ANXA6, CHRNA5, LNPEP, FAM138C, FBXW8, SH3GL3, FLT1, OR52I1, CERS5, PALM3, DLL1, CENPS-CORT, PDSS2, MIR586, SLC4A10, INSM2, PPFIBP1, CCDC196, SHANK3, OTOS,
CIB4, EPHA4, RLIG1, FHIP2A, RASL10B, CD9, LRRC55, THAP12, ACTA2, LRRC24, FGD2, APOA1, KPLCE, PLOD1, MARCHF9, CHST15, METTL25B, ARNT, MCCC2, CCDC85A, GABRB3, CRLS1, SERINC5, CHRNA10, DOCK11,
POC5, POLR3K, JAM3, B3GNT6, NAV3, AP5S1, CREG1, NSA2, CASR, PRKCH, FGD6, OOEP, NUB1, MIR3940, KCTD9, MIR4739, SCFD1, GUF1, GLB1L2, MBTD1, FDXR, FRMD8, MIR4678, C17orf107, LOC643441,
CIZ1, CNOT8, MRPL12, CYP26C1, ITGBL1, GALNT18, MPC1, ADAMTS9, LRRIQ1, IZUMO4, PHC2, FURIN, CRTC2, LTB, CCNE2, CLDN8, BMP10, NSG2, AP4B1, OR2A9P, SKA3, COL6A4P1, COL7A1, LOC286359, BTN1A1,
SLC12A1, MRPL41, PKIB, MIR3167, RHEBL1, P3H1, FRA10AC1, DDT, MIR3074, PHF8, ZNG1C, B3GAT1, PDGFA, SH2D1A, AP1S3, DPH6-DT, SNORA75, RNF182, LINC00670, FUT8, SLC2A4, ATP2B1, AP1B1, ADAM8, RALGAPB,
APCDD1L-DT, MIR211, EML4, LOC221122, NFKB1, ABCB1, LYZL6, PPP1R27, SEMA3D, ARID4A, OR56A3, IFI27L2, SLC6A1, PGGHG, BHLHE22, N4BP2, FBXO7, MRPL17, PPM1L, DDX6, ILKAP, TASL, SCP2D1, CPNE5, NYAP1,
HMGA2, EFCAB6, GPR26, KRTAP10-11, MTFR1L, LARS2-AS1, EPS8L2, NRIP1, CEP63, CLDN12, LHX2, PINX1, DYNC1H1, RNF34, SLC6A14, ANAPC2, MIR4486, CDK1, MIR1200, TEDC1, GPC1, RNASE3, EHMT1, FKTN, SLC25A48,
COQ9, KCNK9, CPLX3, KCTD11, IPO4, AQP1, LRRC8E, COX6B1, CYP2S1, DENND1A, CRACD, MIRLET7C, SLC75A1, ATG4C, PTGER3, GRK7, C1QA, LDB2, PATE1, GIMAP2, HCK, LDOC1, HDDC3, LINC00314, PARVG,
LYPLA2, IFITM2, DDN, MFN2, MFSD2B, MAPK8IP2, AKAP7, FCN3, GLI2, PLPPR1, GEM, MIR193B, PCK2, MIR936, NOL8, CUL5, OR6B2, C1orf226, PCBP4, CLASP1, IL1RAP, NOBOX, SAXO6, RPS8, SETD1B,
SDF2L1, PTCRA, SETD7, PHACTR3, PDLIM1, RASA3, MIR3659, ABHD2, PCNA-AS1, FAM24A, CTNS, F3, MYNN, ARC, RSPH10B, CRTC3, CLEC7A, AMPD3, GEMIN7, ETS2, CCDC63, ENOX2, HMCN1, IGF2BP1, LRRC8D,
ACOT11, MIR200C, PIK3R6, HNF1A, PPP2R5E, LOC100996325, PDE8A, SAA4, RIMS4, HOXC12, LINC00597, SIDT1, MIR920, SLC6A15, MIR4681, MRPL40, MIR198, ROBO3, IRF2, TERB2, CNNM1, EGFR-AS1, CENPB, OR4C45, PPIG,
SNORD50B, ANKHD1-EIF4EBP3, LDB3, ADPGK, MCF2L, MIR3621, C22orf15, RNF185, JAML, ARID1B, PUM3, FADS6, ARHGAP15, SLC12A9, AP3B1, ACTR2, MIR346, SNX24, SLC9A1, GPR32, ELP5, ATP6V1B1, ARSG, ADRB3, CUL9,
PRR13, GPR150, NPHS1, KAT14, BNIP5, PLAAT5, ACOT7, CBR1, CST3, LGI3, CALB1, CCDC200, CRHR2, RAD54L, MIR205HG, SLC4A9, COL28A1, IP6K3, PTHLH, MGC16025, DUSP5, RWDD3, C2orf72, MIR4732, LSM4,
CLCA2, GARIN2, H3-3B, MIR133A1, TEDC2, NCOA3, OR52W1, RASGRP2, SBNO2, PKMYT1, AKAP13, CAPS2, KRT17, EOMES, CD84, RUNDC3B, HIPK4, FAM151A, GPA33, EDN2, BMP2, CDKL4, SLC49A3, ADAP1, MANEAL,
MAP3K1, PCNP, HTR3E, HSPA12A, ADCY7, KPNA5, MAGEA9B, GLS2, CYBC1, CNRIP1, LETM1, CTNNA1, CCDC126, PPM1K, ATP1B2, RASSF10, DTNA, SLC22A23, MIR641, CDC26, PLXDC2, MMP25, ATP5MJ, SFXN5, KCNIP1,
SH2B3, KCNJ9, PRUNE1, HELB, PLD2, DBP, NXN, NRAS, SELL, MIR1262, IL1B, GKN2, SHD, CENPN, NOP16, QRFP, KRT18, DMPK, PI15, RP9P, IL11, CSNK1G1, CARD10, OTUB2, MIR9-3HG,
SNHG17, LINC00619, SRARP, NIBAN1, CFAP47, LTBP2, ITPR3, DLGAP2, MIR5700, MEIS3, DKC1, PRDM8, MIR150, KLRG1, CNPY2, LAMA4, PLEKHG2, FGFBP1, DOCK5, CHRNA7, HDAC3, ADAT2, CHRNA2, CLCN6, HKDC1,
ARHGEF12, FOXA1, NEIL1, ATXN10, ORAI3, FNDC11, RASA4, EPHA1-AS1, SNHG14, COMMD2, RNF167, ADAM15, PLOD2, SNRK, PHLPP1, RNF186, RAPSN, HOXD8, EGR1, LPL, LOC100131496, BTBD10, LOC285762, LINC00861, MIR4750,
POLDIP2, FCGR1BP, ADCY2, STUM, SCAND2P, ADGB, MIR4758, ECHDC2, FRMD4A, PSMC3, BACH1, PGPEP1, KDM5C, MIR152, CCL19, LOC100507389, ADAMTS17, AGO2, PCGF5, ARHGAP10, SERPIND1, ATP1A1, MIR3191, AKAP4, PHB1,
ELK3, C2orf68, MYO10, MMRN1, KLHL22, OR52N1, NUP35, KCNA5, LRGUK, CAMSAP3, ABCC11, NRARP, MPP3, ASPHD2, SERF2, LOC728637, IRX5, HVCN1, POLR2A, BLOC1S5-TXNDC5, OTOP2, FUT9, LETMD1, KCTD18, ART4,
SLC1A6, KRT86, SAMD13, CMTM8, ARPC5, EXOC4, MRPL46, LRRC8C, LRRC49, CCR9, ARMC7, FOXN3, PSMD6-AS2, NEGR1-IT1, C2orf80, MIR3918, ARL6IP6, GAB2, CDRT4, KCNC1, NACAD, LRP2, LY6G6C, MON1A, SCO1,
SCGB1D2, NSD1, RALGAPA1, PSAT1, CDCA7, IL25, MIR1258, HMGN4, CD109, RNF144B, BSN, ATG4D, SNORA49, LORICRIN, SNORA9, ING2, MGMT, NALCN-AS1, LAPTM5, PPM1N, CDC42BPB, C7orf33, PIGT, ERVK13-1, RDH12,
RNF43, DMXL1, GPR88, CLMN, SHCBP1, GRB10, SNORD93, FAM199X, IL20RB, ITGA10, MSANTD2, RASD2, SNHG5, INAVA, LOC100130357, GSTP1, CDH11, CSF3, CST8, ATP5MF, SMC2, ABHD16B, EML2, MIR1298, CSGALNACT1,
GGPS1, FKBP5, L3MBTL1, ANXA4, NPY4R, SEC61B, PILRA, LFNG, PLXNC1, DOCK8, DNAAF8, CHST8, ITPR2, SERPINA4, MCHR1, NDNF, NFKB2, HOXA10-HOXA9, HSD17B4, PAPSS2, SARS1, MIR4278, RHBDL2, LOC149373, MIR5584,
BMP6, B3GNT1, LOC400940, ABCG1, ECEL1, GPR161, MYO1B, DAGLB, MAPRE2, DSTYK, LMOD2, CREBRF, FLII, NHSL2, CD48, JMY, LRRC14, KRT73, PROC, CCL24, AK5, FBLN1, LRP3, MYO1G, GPT2,
MLLT11, GRIN2D, EMP3, SLC17A8, DCT, FBXO32, ARHGAP12, KAZN, MIR3935, PCDHA6, OR9Q2, NAMPT, SLC22A8, PPP1R26, MB21D2, MTCP1, C2CD2, KCNC4, EXO5, LIN28A, POLR1D, PDZRN3, CUTC, NCKIPSD, GPX3,
SLC35C1, PRIMA1, GLRA1, ESYT3, IL21R, DSCAM-AS1, PTPRN, CEP97, CCL23, LOC100289473, DHX9, ADRB1, KIF9, GPATCH4, LINC01550, SENP3, HOMER3, CABCOCO1, NTM, IGDCC3, FBXO11, CALY, APEX2, FBXW12, PNPLA7,
RXRA, MORN2, BTC, NDRG2, LINGO3, SAMD11, ALX3, PHOX2B, MIRLET7BHG, MICAL3, VPS50, CIRBP, CCDC42, NPY, BANK1, NEBL-AS1, LOC100507334, MIR4802, LRRC18, GFRAL, PSD, MPP2, R3HDML, MAP6, MIR551A,
PCMT1, CLIP1, OTUD7A, EFL1, SLIT2-IT1, INSYN2A, PLEKHF1, ACER1, MIR4756, CCDC191, OR2A14, ABHD17A, GLYR1, OR4L1, B4GALNT3, INTS15, RAB36, MIR135A1, ACP6, RDH8, LIN7A, MIR4466, SEMA5B, PRMT2IP, ORMDL3,
RABGEF1, APC2, PLIN2, MIR4776-2, GNAI2, HSD3B2, LOC100192426, LHX6, QRSL1, IQSEC1, PISD, NPHP1, EREG, MIR3197, CYTOR, PRF1, SERPINF2, MRPL22, CRYGN, RFWD3, CETP, KCNK1, MIR5692B, GDAP1, SIL1,
KCNJ12, SLC25A24, LINC00639, GCKR, ENTPD1, DHX40, NLRP6, SLC39A4, RNFT1, RNF25, ANKRD16, SLC10A6, ATP5ME, MIR223, PALS2, CRYBB2, LOC100505782, DNM3, HTR2B, TENT5B, MTHFD1, RALGAPA2, RBPMS2, MIR4260, EIF3M,
PARN, LOC100271832, MEIOB, MUM1, FGF3, ABHD16A, DCBLD1, C1orf54, ADAMTS5, NANS, DENND1B, MIR4437, LOC643711, MIR4658, CSMD1, RTEL1-TNFRSF6B, INHBA, OR2Y1, GFI1B, PRELP, MTO1, SHROOM1, IL12B, LINC00446, EPN2,
RIN2, OR51I1, H3C1, SNAPC2, C1QC, NPY2R, CYP4A11, MPZL1, FAH, LINC00667, PCDHGA3, ARHGAP27P1, DNAJC5, LOC100506124, MIR7-2, CNGA2, PRG3, MIR4679-1, EGR2, KLHL2, GLDN, DHRS13, RBBP8, PEMT, PACSIN2,
SLC25A38, PDGFRB, KCTD16, COL24A1, COLEC11, DDX56, SNX2, EIF2B3, PIRT, BARX2, OR10J1, MBOAT2, NDST3, OR51A7, BMAL1, MGRN1, MIR4633, ADORA2B, MIR645, ESPNL, OR5V1, CSNK2A3, LINC00260, NT5E, GALE,
SERPINB6, JCHAIN, MYPN, CNP, IQCH-AS1, MAP3K13, SGCA, ARL4D, PAX5, ATG16L2, APOBR, FLNA, ADD3, RBM6, AP2M1, LOC441025, TMEM266, NBL1, CHRNA9, GIPC1, NEK8, SH3TC2, PLTP, MIR218-1, CCNB1,
CUX1, DNAJC7, SHISA8, CSN3, NAA40, PDPN, HNRNPM, NME6, MIR3130-2, GNAS-AS1, FAM3D, C1RL, INO80E, SEMA4C, QDPR, NACA4P, CLASP2, BTNL9, PPP1R8, LOC100507472, ACOT12, INS, FFAR4, PLEKHG4, BAK1,
SGSH, NFYA, PMS2, SLC22A7, STMP1, SEPTIN10, CNOT2, SIT1, ADM5, BAALC, MLH1, CAMK1D, MROH5, MIR4266, NCMAP, GNRH2, FLJ16124, GABRA1, GNG13, PRKAA2, PADI2, KLC3, CATSPER1, PIGX, NKIRAS2,
CCDC28B, MIR4672, PNPO, RTP1, C12orf76, SCAMP2, MIR7-3, FBXO22-AS1, RAPGEF2, MAP4K4, CIITA, NMRK1, KLHDC4, PDE4B, PIPOX, RIF1, MLLT10, PLEKHB2, ATP7B, SLC47A1, ATP6V1D, HMGCLL1, CCDC88B, MIR4258, HPCAL1,
CPA6, SLC39A11, SH3BGR, ACTN1-DT, LDLRAP1, NUDT4, DROSHA, HS3ST4, PKN1, ADA, RNASEL, RXFP3, RBP3, MIR1265, MAOB, LINC00578, SECISBP2, LUC7L, SCN3B, EPO, DYNLL1, APBB2, DMBT1, GIMAP1, APBB1IP,
NUP88, DQX1, LCN9, CDC23, OR5A2, RBPMS, MAGIX, CCDC88A, SHOC1, MIR450B, POLR3H, RTRAF, ATOSA, PALS1, APCDD1, MIR3661, BDKRB2, OTOF, SEZ6L, MIR21, GNAI1, MS4A8, SERPINI1, PHKG1, RRP36,
NCALD, GTF3C3, CA5A, DAND5, MIR548AA2, MIR4427, PCDH12, LINC00299, SERTM1, HLA-DRB6, CD1B, H2BC9, SLC6A17, CTAG2, MCF2L2, FCRL5, ANHX, PTP4A3, MIR429, OXTR, HSPH1, SECISBP2L, SMIM21, OR11H6, LOC100129148,
RASGRP3, GPR107, DNASE1L3, GPR174, MCTP1, DTX4, ATRX, DLEU7-AS1, MYL5, SKA1, SPOUT1, CD55, HDAC10, EFCAB5, SBK1, SPEM2, DRD4, PROKR2, DYRK2, PRICKLE4, ARHGAP24, EBF3, MIR2116, KSR1, CNTN4,
COL22A1, SLC39A13, INSL3, KATNA1, LAX1, ENTREP1, MIR130A, DENND3, LRRC7, MIR556, RIIAD1, MUSTN1, MAP7, LILRA2, GJB6, MCF2, ANXA3, BAIAP2L2, ITM2C, PPP1R16B, CFAP276, ATRAID, ASH1L-AS1, SLFNL1-AS1, MYLIP,
TMEM268, AFG3L1P, MIR335, RPS10, ALKBH6, NRDC, BSDC1, HSPA6, RYR1, GPR62, ELMO2, ADISSP, SERTAD1, LINC00954, SAP30L, PON3, FGF11, PSMG2, DNAH17-AS1, HOMER2, NACC2, DENND6B, PLEKHG1, BRF1, CAPG,
CRIP3, SATB1, MIR5189, DGCR6L, PSME3IP1, EFNB1, CARD11, GLRX2, EBF1, CUL1, SEM1, CHRNB3, NTF4, GNMT, DBT, GAST, INKA1, DCX, RGS9BP, RIOK1, CILP, FAM120B, ADGRD2, MAP2K2, RPS6KA6,
GNL2, SARNP, GSTCD, MPI, ALDOA, KANK3, JAG1, EPN2-IT1, MIR4292, SERINC3, SERPINA11, LRRC3C, MIR5689, NMT2, PLSCR4, NSUN5P1, PITPNA-AS1, EN2, PGLYRP2, C12orf60, PTCH1, COL5A1, NT5C1B-RDH14, GARIN1B, SMIM13,
CCNH, DUSP15, LINC00926, KCNK3, ESD, SLC25A25, COPS3, PET100, POU6F2-AS1, CPEB1, MED7, MIR626, COLGALT2, MRPS18A, NUMB, MIR138-2, IL40, GPR148, MIR4446, BCAN, NTN5, RAB2A, GALR2, LOC644145, RABGAP1L,
OGDHL, CSNK2A1, MYLK-AS1, MSGN1, AOX1, DOK2, ESAM, MANSC4, HDAC9, CA5B, MIR661, NBEAL2, FDX1, ATXN2L, FBRSL1, NIPBL, CPQ, ACACB, PTH1R, MSANTD3-TMEFF1, FADS2, FTLP10, CAPN9, MPV17, OBI1-AS1,
HORMAD1, LOC100130417, NFYC, TESMIN, DCAF4L2, CHCT1, SNORD98, RARS2, FER1L5, PLA2G2F, POR, NIPSNAP2, CTBP1, CIDEC, GRAMD1C, RAB9A, ABHD14A, NAIF1, GNAQ, ATP2C1, DAB1, LINC00693, CHST1, ASAH1, CSKMT,
AMZ1, GPD1L, HNF4A, KRTAP1-4, SEPTIN11, RANBP3, CEP104, FBXL3, ARRB2, IP6K2, HES3, MRPS16, RCN1, GRK2, MEI1, MIR1249, GUCY2GP, DOC2A, OS9, RBM19, NUP133, FBXL22, PDCL3, CLOCK, KRT85,
RCAN3, DLEU1, EIF3G, MIR497, CEP95, AURKA, MIR2392, NRM, CA4, F13B, SHISA4, HAUS2, BMPR1B, MIR1231, NABP2, ECI2, CDKN1A, PI4K2A, PHF12, CMC4, PSMB9, BTK, NPRL3, HOXC4, GAREM2,
GNPDA2, ATP6V1C1, MTTP, SEL1L3, CNGA4, AHSG, ACY1, RAB11B, KRTAP23-1, LOC101059948, FGF19, CACNA1S, DAPK2, CCDC106, NUDT17, SEC13, KRTAP5-AS1, GZMB, GAS2L1, SERPINB3, DCLRE1A, HAS2-AS1, EVI5, SMCR5, FXYD7,
RAD21L1, SLC37A3, BBS1, GNG11, MIR3131, HPS4, NAALADL2-AS3, POLG, B4GALNT4, SIAH1, CDC40, CHKB-CPT1B, FUOM, PARD3B, EIF4B, NKAP, FH, LINC02089, MX2, RPP40, PRELID2, FOXF1, MEX3A, MPHOSPH9, DDB1,
ANGEL1, DHX57, C3orf49, ADGRE4P, PCOLCE-AS1, CFD, ID1, LINC00222, ENO2, C16orf46, KRTAP8-1, ENPP4, EBAG9, MYH6, ENTPD3, ITGA4, MIR4296, GRPR, CUBN, KCNU1, OR52L1, FOXN1, C1orf116, PRXL2A, SAMM50,
SH2B1, NPHP3-AS1, NRAP, CREB3L2, MIR222, IGFL1, NF1, RPGRIP1, MIR4696, HMBS, CCDC60, SLC4A4, IGSF9B, LEAP2, MIR4643, C11orf16, MYO9A, S100A7, KLHDC8B, KLF11, MC2R, MIR4692, PCBD2, CES4A, KRT13,
NIPAL1, C15orf62, ADGRG7, EIF6, NSDHL, CTSE, FAM178B, MIR766, NR2E3, MIR503, MAP3K7CL, F9, CBY1, SF3B2, POT1, LTBP1, HEY2, MC5R, LINC01588, HRH4, APOD, PRKCB, AWAT2, EPPIN-WFDC6, DMAC2L,
GRAMD4, LAMB1, EEF1A2, COX5A, GATAD2B, OCIAD1, EDC3, POMGNT1, CD82, CREB3L3, MAP3K19, ATP6V0D1, NOD2, SGCD, EXTL3, DERL3, CD36, VEGFD, MX1, SCRN3, CCDC13-AS1, MIR3609, PNLIP, ASIC1, LOC100507351,
SGSM1, GLB1L3, GPC2, BGN, DDX31, RSPH10B2, SLCO2A1, RMDN2-AS1, ADAM3A, HDAC8, HS6ST3, AMOTL1, FOXA3, MAPKAPK3, GNRH1, LOC389332, PANX1, SMYD5, SNORA54, MSANTD1, GMPR2, LYPD5, CHKB, RGS16, RFX6,
OGA, PMVK, COBLL1, MPPED2, ADCK2, PLEKHN1, KDM6A, ADD1, GOLGA7B, FLNB, AATF, D2HGDH, CREB1, RBL2, TIMM29, HTRA4, MTX2, OR51L1, ANKRD66, SGK2, MSTO2P, B3GAT3, SACK1C, MIR3189, CEP290,
KIF26A, NXT2, SFI1, CYP4B1, CCL15-CCL14, MAPK4, CD320, NNAT, KIF22, SNORD123, CACNA1D, RPS19BP1, DRC2, SERPINA3, LINC00261, C3orf62, FER, HIVEP3, RARRES2, ITPRIPL1, RFK, CA3, LEFTY1, PHF20L1, RNASE8,
AGO1, OR5AN1, CHN2, PDHX, IL1R1, COL4A5, ADRA2A, DDR2, CAMP, BORCS8, SLC1A1, SLC39A9, CEP126, DGLUCY, GCM1, MIR499A, CRYBG1, SLC60A1, ANAPC5, MSMP, ENO1, HTR3C, PIM3, DRAXIN, JMJD7-PLA2G4B,
SAMD5, MIR5582, ADGRL2, ANGPTL2, RNASE12, IGFL4, CORT, B4GALT7, NTSR1, IQCC, LYG1, ABCC5-AS1, MOK, COMMD7, MAGEF1, NUDT21, CELA2A, CHST11, MIR504, KRTAP13-1, SLC26A11, RASGEF1A, LOC283335, LINC00602, LIMS1,
KEAP1, NXF5, RNASET2, MYO18A, ANKZF1, GBA2, F2, C8orf44, RUBCNL, PRKCG, CILK1, CYCSP52, NMU, CDRT7, CEP128, MUSK, NRG1, KCNG4, DSPP, MIR4690, RIMS3, ELSPBP1, PLCB2, HSPB7, PLEKHM3,
GUCY2F, SLC31A1, ANGPTL7, C1QTNF12, CXCR5, CERCAM, DCAF11, RNF24, DELEC1, PYGO2, IFNAR1, MMP9, MIR4440, MIR634, RFTN1, DUOXA1, RHOU, ZNG1B, KCNH6, CNTN6, BRDT, FIBCD1, PODXL2, FAM187B, GDF5-AS1,
SH2B2, SIRAL1, GJA8, SH3GLB2, GMNC, MIR561, CCDC93, PLEKHA7, MAGED2, LINC03041, HDGFL1, NAGK, HERC4, MIR3618, MIR4754, SLC12A4, MXD4, NUTF2, RGS10, RBBP4, MIR4274, OR9G4, MEG9, EPB41L4B, MRPL49,
DDX47, SLC35B1, ANGPT4, CLSTN2, PCDHGB6, HOXB1, KRTAP9-7, KCTD2, GHSR, SEC61A1, MIR206, KCTD20, MAGEL2, PTP4A1, GANC, KLHL3, E2F3, BRMS1, PRR5L, RRP7BP, CEBPA, AMOT, ZNF473CR, CGNL1, KLHL42,
DDX18, FOXP2, SLC26A3, PPIEL, PROK1, LUC7L3, RNF187, APP, ANP32A, ARHGAP26-AS1, GRID1, RNF213, GLB1, ACRBP, ITGAM, RNASE2CP, SLEAR, HAMP, ZNF22-AS1, MIR1237, CRYBB3, ACP5, LOC389895, SCRIB, PLPP7,
FOXB1, AGBL1, ELF3, C1orf87, GAB1, ACAD10, PLA2G2A, CAB39L, SLC26A7, CLNK, MIR503HG, MIR1301, HMGB3, HELQ, CHST3, LOC151475, MACROH2A2, HCN1, PRUNE2, LOC284950, MIR204, CCDC40, PCSK6, SDHAF1, GPR22,
SNAI1, RBM45, BNIPL, MORC2-AS1, EIF3CL, SCARNA5, PGAM1, MIR146B, OR2G2, CREB3L1, HTR7, LAMB2P1, FBXO39, DORIP1, CCL4L2, CALHM1, SNORD46, PNPLA2, CLLU1-AS1, NUP107, MASP1, CHST2, CNN1, LGALS7, EPHA5,
CLCA1, SLC6A7, S100A13, OR5AK4P, ENO1-AS1, FKBP6, MIR3666, B3GNT3, GLT8D1, HMGCL, GPRIN3, MIR192, DPAGT1, IL20, SIGLECL1, HEYL, SEPTIN9, ITGB6, EYA4, SLC9B2, MTFR1, MUC20, MAGI2-AS3, LAYN, PRKAB1,
PRCD, PFN1, GPC3, DIO2-AS1, CPNE1, KLHL24, ALS2, CC2D1B, PGBD1, BEND3, IGFBP5, OFCC1, MIR2278, GALNT8, SEC23A, PPP1R12C, LINC03122, PTPRQ, SMPDL3B, AWAT1, CLMP, ALG6, GALNT6, GP6, GAS2L3,
RAB4A, COMTD1, SNX25, HRH1, KCNK5, CPLX4, APAF1, MIR23AHG, NFASC, MIR4636, PNLIPRP2, OR2A5, DDX41, NQO1, RFC3, PLIN5, RPL26L1, SHISA6, DOCK2, ASCL5, HAPLN2, FGF17, P3H2, SMTN, MFAP2

Gene set: Neuro D
